# Minicore myopathy

Organism: Homo sapiens
Source: Human Phenotype Ontology gene annotations

Multiple small zones of sarcomeric disorganization and lack of oxidative activity (known as minicores) in muscle fibers.

Genes with this phenotype in their diseases (9):
- CFL2 (cofilin 2): nemaline myopathy 7 (OMIM:610687, 2/2)
- FXR1 (FMR1 autosomal homolog 1): myopathy, congenital proximal, with minicore lesions (OMIM:618823)
- MEGF10 (multiple EGF like domains 10): congenital myopathy 10B (OMIM:620249, 1/1)
- MYH7 (myosin heavy chain 7): Laing distal myopathy (ORPHA:59135, frequent)
- RYR1 (ryanodine receptor 1): Congenital myopathy with myasthenic-like onset (ORPHA:424107, frequent); King Denborough syndrome (OMIM:619542, 3/4); congenital multicore myopathy with external ophthalmoplegia (OMIM:255320, 1/1)
- SELENON (selenoprotein N): rigid spine muscular dystrophy 1 (OMIM:602771)
- TNNT1 (troponin T1, slow skeletal type): nemaline myopathy 5B, autosomal recessive, childhood-onset (OMIM:620386, 4/4)
- TRIP4 (thyroid hormone receptor interactor 4): Congenital muscular dystrophy-respiratory failure-skin abnormalities-joint hyperlaxity syndrome (ORPHA:486815, frequent)
- TTN (titin): early-onset myopathy with fatal cardiomyopathy (OMIM:611705, 3/5)

Identifier: HP:0003789
Parent terms: is a Myopathy
Child terms with annotated genes: Type 1 and type 2 muscle fiber minicore regions (3)
